Gene set: actin filament binding (GO:0051015)
Species: Caenorhabditis elegans
Database: WormEnrichr library GO Molecular Function AutoRIF Predicted zscore
Set type: genes predicted for the term from their co-expression with genes already linked to it

Genes (200):
acy-1, acy-3, aex-3, ajm-1, alg-1, apa-2, apl-1, atgp-1, attf-4, B0198.3, bam-2, bicd-1, blmp-1, bug-1, C02B10.3, C11E4.6, C29H12.6, C34F6.10, ccb-1, cdh-1, cdh-9, cfi-1, che-3, chts-1, clc-8,
cpna-5, crb-1, ctbp-1, daf-19, ddr-1, ddr-2, deb-1, dep-1, dex-1, dgk-1, dip-2, dlg-1, dnbp-1, dyc-1, dys-1, egl-15, egl-19, egl-30, egl-44, egl-8, emb-9, ephx-1, eps-8, exc-5, exc-7,
F10G8.8, F11D5.1, F14B8.5, F25F8.1, F26F12.3, F28E10.1, F32B5.7, F33G12.6, F42C5.9, F43B10.1, F54E4.3, fdgt-1, fln-2, fmi-1, fmil-1, frm-3, frm-5.1, frm-7, ftt-2, gfrl-1, gid-2, gldi-9, gogo-1, gpb-1, grdn-1,
H11E01.3, hbl-1, hda-4, hif-1, hlb-1, hlh-30, hum-4, igcm-1, inx-1, jac-1, jmjd-3.1, jph-1, K09F5.6, kin-2, kin-29, klc-2, lad-2, ldb-1, let-2, let-526, lev-10, lin-14, lin-17, lin-59, lrch-1,
ltd-1, madd-2, magi-1, max-1, mig-10, mig-39, mig-6, miz-1, mpz-1, myrf-2, ncam-1, nhr-1, nhr-3, nlr-1, nrx-1, par-1, pat-2, pat-4, pitp-1, plc-1, plx-2, ptp-1, ptp-3, R03H10.2, rbc-1,
rga-9, rgl-1, rig-1, rig-3, rpm-1, rrc-1, rsf-1, scd-1, sem-4, set-19, shn-1, slo-1, sma-9, snf-1, soc-2, sorb-1, spc-1, spv-1, sup-12, sup-37, syd-1, syd-2, syg-1, syg-2, T13H5.1,
T14B1.1, T23F2.2, T28D6.4, tag-278, tax-6, ten-1, tln-1, tmc-2, tmem-24, tns-1, toca-1, toe-4, tpa-1, ttbk-7, ttx-1, ttyh-1, tub-2, uig-1, unc-1, unc-112, unc-16, unc-2, unc-33, unc-36, unc-43,
unc-44, unc-51, unc-53, unc-68, unc-70, unc-73, unc-82, unc-83, vab-10, vab-3, W03G11.4, W06H8.6, wdfy-3, wdr-62, Y39G10AR.11, Y43F8C.3, Y54G2A.26, Y64G10A.7, Y75B8A.6, Y97E10AR.1, zag-1, zfh-2, zfp-1, ZK287.1, zoo-1
